Organism: Homo sapiens
Source: Enrichr library Rummagene transcription factors
Set type: gene sets mined from supplementary tables of open-access papers
Resource: https://rummagene.com/

Genes (18):
CYP2D7 TP53 ALK NRAS CTNNB1 APC SOD2 TPMT CYP2D6 KRAS DPYD TERT POLR1G RB1 CDA SMAD4 VHL EGFR

Set: PMC9291252-Supplementary Data6.xlsx-Sheet1-Table SV MAF Files For The BM And non-BM Groups MAF
Study: PMC9291252
